# vacuolar proton-transporting V-type ATPase, V1 domain

Organism: Homo sapiens
Source: Gene Ontology annotations
Aspect: cellular component
Evidence codes: IBA biological aspect of ancestor; IDA direct assay; IEA electronic annotation; ISS sequence or structural similarity; NAS non-traceable author statement

The V1 domain of a proton-transporting V-type ATPase found in the vacuolar membrane.

Genes annotated directly (13):
- ATP6V1E1 (ATPase H+ transporting V1 subunit E1): part of, IDA PMID:33065002; IBA
- ATP6V1C2 (ATPase H+ transporting V1 subunit C2): part of, IBA
- ATP6V1G2 (ATPase H+ transporting V1 subunit G2): part of, ISS; IBA
- ATP6V1B2 (ATPase H+ transporting V1 subunit B2): part of, IDA PMID:33065002; IBA; IEA
- ATP6V1C1 (ATPase H+ transporting V1 subunit C1): part of, ISS; IBA
- ATP6V1F (ATPase H+ transporting V1 subunit F): part of, ISS
- ATP6V1H (ATPase H+ transporting V1 subunit H): part of, NAS PMID:9442887; IEA; ISS; IBA
- ATP6V1G1 (ATPase H+ transporting V1 subunit G1): part of, IDA PMID:33065002; IBA
- ATP6V1A (ATPase H+ transporting V1 subunit A): part of, IDA PMID:33065002; IBA
- ATP6V1E2 (ATPase H+ transporting V1 subunit E2): part of, IBA
- ATP6V1B1 (ATPase H+ transporting V1 subunit B1): part of, IDA PMID:33065002; IBA; IEA
- ATP6V1G3 (ATPase H+ transporting V1 subunit G3): part of, IBA
- ATP6V1D (ATPase H+ transporting V1 subunit D): part of, ISS

Identifier: GO:0000221
Synonyms: vacuolar hydrogen ion-transporting ATPase V1 domain
Parent terms: is a proton-transporting V-type ATPase, V1 domain; part of vacuolar proton-transporting V-type ATPase complex
